Phenotype: chronological lifespan: decreased (part 1 of 4)
Species: Saccharomyces cerevisiae S288C
Database: Saccharomyces Genome Database phenotype annotations
Description: The number of days that a culture remains viable in stationary phase.
Child terms with annotated genes: chronological lifespan: decreased (menadione) (6); chronological lifespan: decreased (glutamine) (1); chronological lifespan: decreased (resveratrol) (2); chronological lifespan: decreased (curcumin) (1); chronological lifespan: decreased (4-hydroxy-TEMPO) (3); chronological lifespan: decreased (sirolimus) (2); chronological lifespan: decreased (hydrogen sulfide) (1); chronological lifespan: decreased (ginsenoside Rg1) (1)

Genes whose perturbation gives this phenotype (1162):
- SRB8: null, systematic mutation set PMID:24151994
- APA2: null, systematic mutation set PMID:29575540
- IBA57: null, systematic mutation set PMID:24151994
- SFC1: null, homozygous diploid, large-scale survey PMID:21447998; null, systematic mutation set PMID:24151994
- COX6 (cytochrome c oxidase subunit VI): null, homozygous diploid, large-scale survey PMID:21447998; null, systematic mutation set PMID:24151994
- IZH2: null, competitive growth PMID:24586198
- CAT5: null, classical genetics, decreased CLS in p+ strain PMID:17492370; null, systematic mutation set PMID:24151994; activation, classical genetics, phosphodeficient mutant has a slightly shorter mean CLS (11.4 ± 0.8 days) compared to wt (12.2 ± 0.7 PMID:28357388; 2 more
- RCF1: null, competitive growth PMID:24586198
- YEL008W: null, competitive growth PMID:24586198
- RTS3 (Rts3p): null, competitive growth PMID:24586198
- MRPL11: null, systematic mutation set PMID:24151994; null, large-scale survey, one of the top 30 short-lived strains lacking a single nuclear-encoded mitochondrial gene; CLS of 7  PMID:37086368
- SNF7 (ESCRT-III subunit protein SNF7): null, systematic mutation set PMID:24151994
- AIM9: null, systematic mutation set PMID:29575540
- APQ12: null, systematic mutation set PMID:24151994
- PEX5: null, systematic mutation set PMID:29575540
- YLR456W: null, competitive growth PMID:24586198
- ADD37: null, systematic mutation set PMID:24151994
- VPS15: null, systematic mutation set PMID:24151994
- ACH1: null, classical genetics, mitochondria become fragmented and nonfunctional faster than in aging wild-type cells PMID:22754872; null, competitive growth PMID:24586198; null, classical genetics, SD + 2% glucose PMID:29273704
- COX18: null, systematic mutation set PMID:24151994; null, systematic mutation set PMID:29575540
- NGR1: null, classical genetics PMID:23282100
- MRPS16: null, systematic mutation set PMID:24151994
- COX20: null, systematic mutation set PMID:24151994
- PTC6: null, systematic mutation set PMID:24151994
- YER152C: null, competitive growth PMID:24586198
- VID30: null, homozygous diploid, large-scale survey PMID:21447998; null, systematic mutation set PMID:24151994
- CCE1: null, systematic mutation set PMID:24151994
- CBF1: null, systematic mutation set PMID:29575540
- GRS1: null, systematic mutation set PMID:24151994
- EXG1: null, systematic mutation set PMID:24151994
- ERD1: null, competitive growth PMID:24586198
- IES4: null, competitive growth PMID:24586198
- CLG1: null, competitive growth PMID:24586198
- SUB1: null, competitive growth PMID:24586198
- MSC2 (metal cation transporter MSC2): null, systematic mutation set PMID:24151994
- PUT2: null, systematic mutation set PMID:24151994
- AIM18: null, systematic mutation set PMID:29575540
- MRP21: null, homozygous diploid, large-scale survey PMID:21447998; null, systematic mutation set PMID:24151994
- KGD2: null, systematic mutation set PMID:24151994; null, competitive growth PMID:24586198; null, systematic mutation set PMID:29575540; 2 more
- RPS18A: null, systematic mutation set PMID:29575540
- TVP18: null, systematic mutation set PMID:24151994
- ASI2: null, competitive growth PMID:24586198
- POG1: null, systematic mutation set, strong CLS shortening in non-restricted (2%) glucose with >3 days difference compared to wt PMID:20421943
- YTA12: null, homozygous diploid, large-scale survey PMID:21447998; null, systematic mutation set PMID:24151994; null, large-scale survey, one of the top 30 short-lived strains lacking a single nuclear-encoded mitochondrial gene; CLS of 24 PMID:37086368
- ISC1: null, classical genetics, viability measured after growth in rich medium to post-diauxic phase and transfer to water, a model  PMID:21707788
- UBC7: null, competitive growth PMID:24586198
- REF2: null, systematic mutation set PMID:24151994
- AIR2: null, systematic mutation set PMID:29575540
- UME6: null, systematic mutation set PMID:24151994
- MTG1: null, systematic mutation set PMID:24151994
- UGO1: null, systematic mutation set PMID:24151994
- HRT3: null, systematic mutation set PMID:20883526
- SNO4: null, classical genetics PMID:24706893
- ATG13 (serine/threonine protein kinase regulatory subunit ATG13): null, systematic mutation set, weaker CLS shortening in non-restricted (2%) glucose with 3 days or less difference compared to wt PMID:20421943; null, systematic mutation set PMID:29575540
- MRPL36: null, systematic mutation set PMID:24151994
- ACO1: null, homozygous diploid, large-scale survey PMID:21447998; null, systematic mutation set PMID:24151994; null, large-scale survey, one of the top 30 short-lived strains lacking a single nuclear-encoded mitochondrial gene; CLS of 17 PMID:37086368
- VAC8: null, systematic mutation set PMID:24151994
- HPM1: null, systematic mutation set PMID:24151994
- SPT4: null, systematic mutation set PMID:24151994
- TOS8: null, systematic mutation set, weaker CLS shortening in non-restricted (2%) glucose with 3 days or less difference compared to wt PMID:20421943
- AEP3: null, systematic mutation set PMID:24151994
- KKQ8 (putative serine/threonine protein kinase KKQ8): null, systematic mutation set PMID:29575540
- PRM3: null, systematic mutation set PMID:24151994
- YNR005C: null, competitive growth PMID:24586198; null, systematic mutation set PMID:29575540
- HTD2: null, systematic mutation set PMID:24151994
- KAR2: misexpression, classical genetics, stationary phase, shortened CLS due to defective UPR activation PMID:31346745; repressible, classical genetics, stationary phase, shortened CLS due to defective UPR activation PMID:31346745
- INA17: null, systematic mutation set PMID:29575540
- PET123: null, systematic mutation set PMID:24151994
- ARP5: null, systematic mutation set PMID:24151994
- AVL9: null, systematic mutation set PMID:24151994
- RAD53: reduction of function, classical genetics, high glucose (10% glucose (intial concentration in media)) PMID:21076178
- MRP10: null, systematic mutation set PMID:24151994; null, systematic mutation set PMID:29575540
- NUC1: null, systematic mutation set PMID:24151994
- NUP170: null, systematic mutation set PMID:20883526
- GGC1: null, systematic mutation set PMID:24151994
- ASC1: null, systematic mutation set PMID:24151994
- HAC1: null, classical genetics, stationary phase, reduced viability, calculated using survival curves and integrals based on PI staining; rescued by p PMID:31346745
- LAT1: null, classical genetics, 35% of cells are viable in a 2-day-old stationary phase culture PMID:17200108
- ADE57 (bifunctional aminoimidazole ribotide synthase/glycinamide ribotide synthase): null, systematic mutation set PMID:24151994; null, competitive growth PMID:24586198
- RPL21B (60S ribosomal protein eL21 RPL21B): null, systematic mutation set PMID:24151994
- PUG1: null, systematic mutation set PMID:29575540
- EOS1: null, systematic mutation set PMID:24151994
- SRS2: null, systematic mutation set PMID:29575540
- NPR2: null, systematic mutation set PMID:24151994
- YDL199C: null, competitive growth PMID:24586198; null, systematic mutation set PMID:29575540
- UPC2: null, competitive growth PMID:24586198
- SLX9: null, systematic mutation set PMID:29575540
- SCP160: null, homozygous diploid, large-scale survey PMID:21447998; null, systematic mutation set PMID:24151994
- HST3: overexpression, classical genetics PMID:23282100
- MCA1: null, classical genetics PMID:23282100
- VPS41: null, systematic mutation set, strong CLS shortening in non-restricted (2%) glucose with >3 days difference compared to wt PMID:20421943; null, systematic mutation set PMID:24151994
- IES6: null, systematic mutation set PMID:24151994
- HSP33: null, classical genetics PMID:24706893
- MRPL3 (mitochondrial 54S ribosomal protein mL44 MRPL3): null, systematic mutation set PMID:24151994
- MAP1: null, systematic mutation set PMID:24151994
- RIM1: null, systematic mutation set PMID:24151994
- MCK1 (serine/threonine/tyrosine protein kinase MCK1): null, systematic mutation set PMID:24151994
- GEF1: null, systematic mutation set PMID:24151994
- PPA2: null, systematic mutation set PMID:24151994
- MRPL50: null, systematic mutation set PMID:24151994; null, competitive growth PMID:24586198
- VPS30: null, systematic mutation set, strong CLS shortening in non-restricted (2%) glucose with >3 days difference compared to wt PMID:20421943; null, systematic mutation set PMID:24151994; null, systematic mutation set PMID:29575540
- SEC66: null, systematic mutation set PMID:29575540
- QRI5 (mitochondrial 37S ribosomal protein mS38 QRI5): null, systematic mutation set PMID:24151994
- YNL184C: null, homozygous diploid, large-scale survey PMID:21447998
- HOP1: null, systematic mutation set PMID:29575540
- VPS38 (Vps38p): null, systematic mutation set PMID:24151994; null, systematic mutation set PMID:29575540
- BNR1: null, systematic mutation set PMID:24151994
- MTF2: null, systematic mutation set PMID:24151994
- IMG1: null, systematic mutation set PMID:24151994
- COX11: null, systematic mutation set PMID:24151994
- PRO1: null, systematic mutation set PMID:24151994
- SAK1: null, competitive growth PMID:24586198
- STF1: null, classical genetics PMID:24586198; null, competitive growth PMID:24586198
- YML084W: null, systematic mutation set PMID:29575540
- PRX1: null, systematic mutation set, strong CLS shortening in non-restricted (2%) glucose with >3 days difference compared to wt PMID:20421943
- LGE1: null, systematic mutation set PMID:24151994
- COQ4: null, systematic mutation set PMID:24151994; null, large-scale survey, one of the top 30 short-lived strains lacking a single nuclear-encoded mitochondrial gene; CLS of 5  PMID:37086368
- FIS1: null, systematic mutation set, strong CLS shortening in non-restricted (2%) glucose with >3 days difference compared to wt PMID:20421943; null, systematic mutation set PMID:24151994; null, systematic mutation set PMID:29575540
- MRPL16: null, systematic mutation set PMID:24151994
- ZUO1: null, systematic mutation set PMID:24151994
- NPR1: null, systematic mutation set PMID:29575540
- SPE2: null, systematic mutation set PMID:20883526; null, classical genetics, nitrogen starvation, nitrogen starvation (fasting)-mediated chronological lifespan extension is abolished in the null mut PMID:39117797
- AXL1: null, systematic mutation set PMID:29575540
- BUD27: null, systematic mutation set PMID:29575540
- PEP8 (retromer subunit PEP8): null, systematic mutation set PMID:29575540
- VPS27: null, systematic mutation set PMID:24151994
- SPT8: null, systematic mutation set, weaker CLS shortening in non-restricted (2%) glucose with 3 days or less difference compared to wt PMID:20421943
- VMA8 (H(+)-transporting V1 sector ATPase subunit D): null, systematic mutation set PMID:24151994
- LOA1: null, systematic mutation set PMID:24151994
- ECM29: null, systematic mutation set PMID:24151994; null, competitive growth PMID:24586198
- DSK2: null, competitive growth PMID:24586198
- MAK31: null, competitive growth PMID:24586198
- INP53: null, systematic mutation set PMID:20883526
- VPS64: null, systematic mutation set PMID:24151994
- CYC1: null, systematic mutation set PMID:20883526
- OCT1: null, systematic mutation set PMID:24151994; null, systematic mutation set PMID:29575540
- ATG15: null, systematic mutation set PMID:24151994
- SNT309 (Snt309p): null, systematic mutation set PMID:24151994
- HXK1: null, classical genetics, glucose (2%), significant reduction in the CLS of the null mutant relative to wt under non-restricted conditions PMID:38717792
- RIM15: null, classical genetics PMID:21076178; repressible, classical genetics PMID:22319457; null, classical genetics, early stationary phase, decreased CLS in nutrient-limited stationary phase cells PMID:23273919; 1 more
- GIM5: null, competitive growth PMID:24586198; null, systematic mutation set PMID:29575540
- INP54: null, systematic mutation set PMID:29575540
- UBR1: null, competitive growth PMID:24586198
- BCH2: null, systematic mutation set PMID:24151994
- HOM2: null, classical genetics PMID:41539564
- GRX5: null, systematic mutation set PMID:24151994; null, large-scale survey, one of the top 30 short-lived strains lacking a single nuclear-encoded mitochondrial gene; CLS of 23 PMID:37086368
- VPS34: null, homozygous diploid, large-scale survey PMID:21447998; null, systematic mutation set PMID:24151994
- APL4: null, systematic mutation set PMID:29575540
- RIM11: null, systematic mutation set, strong CLS shortening in non-restricted (2%) glucose with >3 days difference compared to wt PMID:20421943; null, competitive growth PMID:24586198
- SLT2 (mitogen-activated serine/threonine-protein kinase SLT2): null, systematic mutation set PMID:24151994; null, classical genetics, significant loss of life extension that is almost completely suppressed by to wt levels by additiona PMID:33549702
- POA1: null, competitive growth PMID:24586198
- MEC1: reduction of function, classical genetics, nutrient limitation, die more rapidly than wildtype PMID:17710147; reduction of function, classical genetics, high glucose (10% glucose (intial concentration in media)) PMID:21076178
- CYC8: null, systematic mutation set PMID:24151994
- MSF1: null, systematic mutation set PMID:24151994
- YER084W: null, competitive growth PMID:24586198
- MDH1: null, competitive growth PMID:24586198; null, classical genetics, glucose (2%), significant reduction in the CLS of the null mutant relative to wt under non-restricted conditions PMID:38717792
- FUB1 (Fub1p): null, competitive growth PMID:24586198
- GEP5: null, competitive growth PMID:24586198
- SWF1: null, systematic mutation set PMID:29575540
- MCR1: null, large-scale survey, one of the top 30 short-lived strains lacking a single nuclear-encoded mitochondrial gene; CLS of 19 PMID:37086368
- ALG9: null, systematic mutation set PMID:29575540
- RPL1B: null, systematic mutation set PMID:24151994
- GIN4: null, homozygous diploid, large-scale survey PMID:21447998; null, systematic mutation set PMID:24151994
- BSC1: null, systematic mutation set PMID:29575540
- YGR016W: null, competitive growth PMID:24586198
- NGL2 (RNA exonuclease): null, competitive growth PMID:24586198
- SFP1: null, systematic mutation set PMID:24151994
- CLB1 (B-type cyclin CLB1): null, systematic mutation set PMID:20883526
- CDC40: null, systematic mutation set PMID:24151994
- MFM1: null, competitive growth PMID:24586198
- GCN4: null, systematic mutation set, strong CLS shortening in non-restricted (2%) glucose with >3 days difference compared to wt PMID:20421943
- VPS16: null, systematic mutation set PMID:24151994
- SLK19 (Slk19p): null, competitive growth PMID:24586198
- VMA16: null, systematic mutation set PMID:24151994
- MTO1: null, competitive growth PMID:24586198
- FPR1: null, classical genetics, CLS is reduced in the null mutant relative to wt; 100 mM rapamycin treatment does not increase longe PMID:36857903
- QCR2: null, systematic mutation set PMID:29575540
- PET111: null, systematic mutation set PMID:24151994; null, systematic mutation set PMID:29575540
- JNM1: null, systematic mutation set PMID:29575540
- AEP1: null, systematic mutation set PMID:24151994
- RSM7: null, systematic mutation set PMID:24151994
- COX19: null, systematic mutation set PMID:24151994
- RAD52: null, classical genetics PMID:28569246; null, systematic mutation set PMID:29575540
- RXT2: null, classical genetics, slight decrease relative to wildtype; spermidine does not impact survival PMID:19801973; null, competitive growth PMID:24586198; null, systematic mutation set PMID:29575540
- GAL1: null, competitive growth PMID:24586198; null, systematic mutation set PMID:29575540
- YDC1: overexpression, classical genetics, accelerated ageing is caspase dependent PMID:18500447; null, systematic mutation set PMID:20883526
- HRD3: null, systematic mutation set, weaker CLS shortening in non-restricted (2%) glucose with 3 days or less difference compared to wt PMID:20421943
- NGG1: null, systematic mutation set PMID:24151994; null, systematic mutation set PMID:29575540
- GNP1: null, systematic mutation set PMID:24151994
- ALT1: null, classical genetics, 2% glucose, significantly reduced relative to wt PMID:23527786; null, classical genetics, caloric restriction by glucose reduction (0.5%), significantly reduced relative to wt; CR lifespan extension also reduced PMID:23527786
- AIM33: null, systematic mutation set PMID:29575540
- RAV1: null, systematic mutation set PMID:29575540
- ATP7: null, systematic mutation set PMID:24151994
- GIC2: null, competitive growth PMID:24586198
- ACS1: null, systematic mutation set PMID:24151994; null, classical genetics, SDC with 2% glucose, CLS is shortened relative to wt in glucose-containing media PMID:37796660
- GLC8: null, competitive growth PMID:24586198; null, systematic mutation set PMID:29575540
- PMS1: null, systematic mutation set, strong CLS shortening in non-restricted (2%) glucose with >3 days difference compared to wt PMID:20421943
- MTM1: null, systematic mutation set PMID:24151994
- YNL235C: null, competitive growth PMID:24586198
- PIM1: null, systematic mutation set PMID:20883526; null, systematic mutation set PMID:24151994
- GUT2: null, systematic mutation set PMID:24151994
- CHD1: null, systematic mutation set PMID:20883526; null, classical genetics PMID:33831401
- HER1: null, systematic mutation set PMID:29575540
- SKA1 (Ska1p): null, competitive growth PMID:24586198
- YUR1: null, competitive growth PMID:24586198
- IES5: null, systematic mutation set PMID:29575540
- ITT1: null, competitive growth PMID:24586198
- YME1: null, classical genetics, decreased CLS in p+ strain PMID:17492370; null, classical genetics, reduction in chronological lifespan by colony formation analysis and cell viability by flow cytometr PMID:36430179; null, classical genetics, shortened CLS with accumulation of linear mtDNA fragments in the nucleus; completely rescued in the  PMID:22857949
- SSO1: null, systematic mutation set PMID:20883526
- CAT8: null, systematic mutation set PMID:24151994
- DBP1: null, systematic mutation set PMID:20883526
- AIM22: null, systematic mutation set PMID:24151994
- OXA1: null, homozygous diploid, large-scale survey PMID:21447998; null, systematic mutation set PMID:24151994
- PUF2: null, systematic mutation set PMID:24151994
- TAF14: null, homozygous diploid, large-scale survey PMID:21447998; null, systematic mutation set PMID:24151994
- SLG1: null, systematic mutation set PMID:29575540
- YIA6: null, homozygous diploid, large-scale survey PMID:21447998; overexpression, classical genetics, postdiauxic phase, survival measured 72h after the diauxic shift and onward PMID:30619489
- GSF2: null, systematic mutation set PMID:24151994
- MAM33: null, competitive growth PMID:24586198
- CMR3: null, competitive growth PMID:24586198
- VMA2: null, homozygous diploid, large-scale survey PMID:21447998; null, systematic mutation set PMID:24151994
- EMP24: null, systematic mutation set PMID:24151994
- NPR3 (Npr3p): null, systematic mutation set PMID:24151994
- VAC7: null, competitive growth PMID:24586198
- RRG9: null, systematic mutation set PMID:24151994
- NGL3 (3'-5' poly(A) RNA exonuclease): null, systematic mutation set PMID:29575540
- IDP2: null, systematic mutation set PMID:20883526
- HPR1: null, systematic mutation set PMID:24151994
- MGM1: null, systematic mutation set PMID:24151994; null, large-scale survey, one of the top 30 short-lived strains lacking a single nuclear-encoded mitochondrial gene; CLS of 9  PMID:37086368
- CTH1: null, competitive growth PMID:24586198
- VMA22: null, systematic mutation set PMID:24151994
- ELF1 (Elf1p): null, competitive growth PMID:24586198
- SEN1: unspecified, classical genetics PMID:27718307
- RPL12B (60S ribosomal protein uL11 RPL12B): null, systematic mutation set PMID:24151994
- DID2: null, systematic mutation set, weaker CLS shortening in non-restricted (2%) glucose with 3 days or less difference compared to wt PMID:20421943; null, systematic mutation set PMID:24151994
- APT1: null, systematic mutation set PMID:24151994
- NST1: null, systematic mutation set PMID:29575540
- SGF73: null, classical genetics, survival during aging strongly reduced; spermiidine increases survival during early aging (day 15-25 PMID:19801973; null, systematic mutation set PMID:29575540
- APE3: null, systematic mutation set PMID:24151994
- SRO77: null, systematic mutation set, weaker CLS shortening in non-restricted (2%) glucose with 3 days or less difference compared to wt PMID:20421943; null, systematic mutation set PMID:24151994
- DID4: null, systematic mutation set PMID:24151994
- RMD8: null, systematic mutation set PMID:24151994; null, competitive growth PMID:24586198
- THR4: null, systematic mutation set PMID:24151994
- YOR1: null, competitive growth PMID:24586198
- CTI6: null, competitive growth PMID:24586198
- DOA4: null, homozygous diploid, large-scale survey PMID:21447998; null, systematic mutation set PMID:24151994
- CTF8: null, systematic mutation set PMID:29575540
- SEC28: null, systematic mutation set PMID:24151994
- APC5: reduction of function, classical genetics PMID:15514051; reduction of function, classical genetics, significantly shorter CLS PMID:42747995
- IDS2: null, classical genetics PMID:30516470; reduction of function, classical genetics PMID:30516470
- AIF1: null, classical genetics PMID:23282100; null, systematic mutation set PMID:24151994
- MUD1: null, systematic mutation set PMID:29575540
- ADD66: null, competitive growth PMID:24586198
- SKP2: null, homozygous diploid, large-scale survey PMID:21447998
- DSE2 (Dse2p): null, competitive growth PMID:24586198; null, classical genetics, SDC with 2% glucose, CLS is shortened relative to wt in glucose-containing media PMID:37796660
- BUD4: null, systematic mutation set PMID:29575540
- BRR1: null, systematic mutation set PMID:29575540
- RAD2: null, systematic mutation set PMID:24151994
- SWD1: null, homozygous diploid, large-scale survey PMID:21447998
- SUR1: null, systematic mutation set, strong CLS shortening in non-restricted (2%) glucose with >3 days difference compared to wt PMID:20421943
- DEP1: null, systematic mutation set PMID:24151994
- YGP1 (Ygp1p): null, systematic mutation set PMID:24151994
- GPA2: null, systematic mutation set, weaker CLS shortening in non-restricted (2%) glucose with 3 days or less difference compared to wt PMID:20421943
- VAC14: null, competitive growth PMID:24586198
- PKH2: null, systematic mutation set PMID:24151994; null, classical genetics, viability of the aging null mutant, which is decreased relative to wt in untreated cells, is signifi PMID:38574907
- AFG3: null, homozygous diploid, large-scale survey PMID:21447998; null, systematic mutation set PMID:24151994; null, large-scale survey, one of the top 30 short-lived strains lacking a single nuclear-encoded mitochondrial gene; CLS of 19 PMID:37086368
- FOX2: null, homozygous diploid, large-scale survey PMID:21447998
- LDB7: null, systematic mutation set PMID:24151994
- ATP2: null, homozygous diploid, large-scale survey PMID:21447998; null, large-scale survey, one of the top 30 short-lived strains lacking a single nuclear-encoded mitochondrial gene; CLS of 19 PMID:37086368
- RAD6: null, systematic mutation set PMID:24151994; null, competitive growth PMID:24586198
- PPE1: null, competitive growth PMID:24586198
- PUS4: null, competitive growth PMID:24586198
- ATG31: null, systematic mutation set PMID:29575540
- RTT107: null, competitive growth PMID:24586198
- SSN8 (cyclin-dependent protein serine/threonine kinase regulator SSN8): null, systematic mutation set PMID:29575540
- SPT20: null, systematic mutation set PMID:24151994; null, classical genetics PMID:33831401
- MDM20 (Mdm20p): null, systematic mutation set, strong CLS shortening in non-restricted (2%) glucose with >3 days difference compared to wt PMID:20421943
- ATP3: reduction of function, classical genetics, decreased CLS in p+ strain PMID:17492370
- CBP1: null, systematic mutation set PMID:24151994
- YPL182C: null, competitive growth PMID:24586198
